Organism: Homo sapiens
Source: DisGeNET, all sources
Class: Disease or Syndrome

Score 0.3 or more (5):
NKX2-5 GJA1 SAP130 PCDHA9 PCDHA13

Score 0.1 to 0.3 (29):
NOTCH1, FOXF1, MYRF, TMEM258, DTNA, FLI1, GATA4, GATA6, SMAD6, PAH, TBX1, TBX5, NR2F2, WT1, ZNF148, MKKS, ARID1A, KYNU, WASHC5, HAAO, CCDC22, MCTP2, TBX20, ARHGAP31, CRELD1,
TRAF7, GATA5, B3GLCT, PKD1L1

Score below 0.1, mostly text-mined (18):
- HAND1 (heart and neural crest derivatives expressed 1)
- MYH6 (myosin heavy chain 6)
- APOE (apolipoprotein E)
- CBL (Cbl proto-oncogene)
- ACE (angiotensin I converting enzyme)
- EDN1 (endothelin 1)
- FOXL1 (forkhead box L1)
- FOXC2 (forkhead box C2)
- FXN (frataxin)
- PROX1 (prospero homeobox 1)
- S100B (S100 calcium binding protein B)
- SMN2 (survival of motor neuron 2, centromeric)
- KMT2D (lysine methyltransferase 2D)
- RBFOX2 (RNA binding fox-1 homolog 2)
- FOXP1 (forkhead box P1)
- JAM3 (junctional adhesion molecule 3)
- C20orf181 (chromosome 20 putative open reading frame 181)
- RN7SL263P (RNA, 7SL, cytoplasmic 263, pseudogene)

Disease: Hypoplastic Left Heart Syndrome
UMLS: C0152101
